Neoplasms, Bone Tissue
Homo sapiens, DisGeNET, all sources

UMLS: C0206639
Class: Neoplastic Process

Score 0.3 or more (1):
GRM1

Score 0.1 to 0.3 (6):
BRCA2, IL3, TP53, AKAP12, CITED2, LZIC
